Organism: Homo sapiens
Source: ChEA3 tissue library, skin
Content: genes co-expressed with the factor in samples of this tissue

Co-expressed genes (300):
POU3F2, PRTG, GBX2, SOX1, CTNND2, DPYSL5, CRB2, LRRC55, SEMA5B, SOX3, KLHDC8A, RFX4, EN2, CPNE4, CNTFR, NCAN, IGDCC3, RP11-216N14.5, APC2, EFCC1, NES, HNRNPUP1, TMEM151B, ILDR2, SMOC1,
IGFBPL1, LRRC4B, CELF3, PCDH8, TTYH1, POU3F3, PCDH19, SPSB4, EPCIP, TRAPPC13P1, DCC, CNPY1, TOX3, ST8SIA2, PEG10, NEUROG2, BTBD17, PTPRZ1, TUBA1A, NKAIN4, SCRT1, TAAR3P, NXPH1, GSX1, DTX4,
CACNG4, DPYSL4, ST6GALNAC5, KCNC1, SOX11, PLCH1, COL2A1, PREX1, DBX1, LRRTM3, TMEM200C, PAX5, PCDH15, RP1-161N10.1, MACROH2A2, PTPRD, MARCKSL1, BASP1P1, KCNQ2, RGMA, TMEM121B, BRSK2, WSCD1, LY6H, SOX21,
KCNH8, CCDC177, CTC-398G3.6, CRMP1, PTPRN2, GAP43, RHBDL3, CTXN1, GREB1L, LPL, OR5AK4P, MSI1, SEPTIN3, FIGNL2, GXYLT1P3, RP11-364B14.3, FGFBP3, CACNG7, SHD, GREB1, SORBS2, MLC1, MTTP, CKB, HMGN2P6,
MMD2, FXYD6, APLP1, EFNA2, MEX3A, TUBB2B, TAGLN3, OR5AK2, ZNF423, FREM1, PTN, STMN3, CRABP1, LGI2, SNX18P13, TSPAN11, MAPK10, PNMA2, ZIC1, LRIG1, ADGRL2, SLC8A3, NEFM, NXPH2, HMGN2P15,
DCAF12L2, KLHL14, KIF1B, RPRML, TRIM24, NRGN, HMGN2P3, SALL2, NEUROG3, GRM3, UBE2SP1, BSN, GALP, TSPAN18, MDK, CNN2P2, CRISPLD1, TMSB15A, NEFL, NLGN3, B4GALNT4, CNIH2, PPM1E, MAGI1, SIPA1L2,
LYPD1, ILF3, FABP7, TTBK1, FZD3, PATZ1, ZSCAN1, ABTB2, SNAI1P1, RP11-96L14.8, TENM3, SNRPGP2, NXF4, CYP26A1, MGAT3, ASCL1, SHC3, OLFM3, LMNB1, CBX2, PRDM12, SLC35F1, RP11-72M10.7, CENPV, SOX8,
ZBTB12, ABAT, ANKRD63, RP11-56P9.5, MYH10, SFPQ, MSI2, PCDHGA3, NECAB2, RGS8, SPRY2, DCHS1, RP11-341A11.3, EN1, NASP, NELL2, TRIM53CP, OLIG1, PBX2, VANGL2, ELFN1, IGF2BP1, GNG4, BHLHE23, SRGAP3,
SDK2, PSPC1, FYN, DOT1L, CPLX2, PRR36, FAM171A2, RP11-434H6.2, CDO1, EZH2, SHISA3, SALL1, NRP2, CCNJ, CADM4, MED15P8, ALKAL2, KLHL25, LRRC4, CSPG5, ZNF48, RP11-1221G12.2, FOXP4, BCL9, FOXD4L4,
CKS1BP3, CHD7, TEAD2, MAGEL2, SMO, EFNB3, CCDC182, MTCL3, ARK2C, NR5A1, PODXL2, STOX2, KISS1R, HIC2, TIMELESS, PHF21B, EFNB2, TMEM178A, FAM181A, NKAIN1, LLGL1, EWSR1, FOLH1, SNX18P8, RCOR2,
PLPPR3, CALB1, GNG2, QKI, PIP5K1B, PROM1, TRIM49B, SMARCA4, TCF3, FAT3, CDH20, BAALC, CNTN6, RP11-403B2.10, HS6ST1, UBE2E3, SEC14L1, SLC18A3, KCNF1, SOX2, MANEAL, CAMKV, PSD, ISYNA1, RP11-344E13.1,
CDH2, HIPK2, TMEM132B, SPRY1, TUBB2A, AC007326.9, CYTH2, GRIN2B, RP11-424C20.2, B3GAT1, GNRHR2P1, LRRN1, CCDC184, ARVCF, DYNLL2, SMARCD1, HNRNPD, CT47A7, TCF12, MVB12B, TRIM48, DUX4L45, RTP5, ADGRA1, OR5AO1P

Transcription factor: POU3F4 (POU class 3 homeobox 4)
